Organism: Mus musculus (genes given as human orthologs)
Source: Harmonizome dataset Allen Brain Atlas Adult Mouse Brain Tissue Gene Expression Profiles
Set type: tissue
Association: gene-tissue associations by differential expression of gene across tissues
Measurement: gene expression by in situ hybridization

High expression (733):
RAMP1 DSG3 SLC25A29 FCN1 OPLAH SEPTIN12 ADH4 LIMS2 DOK3 TREM1 ACTN2 TCEAL7 GPATCH1 OR1S1 NPM3 PPP1R27 LYPD4 PPP1R3D ZNF14 POFUT1 CEP112 MICB SLC2A9 PPT2 IGDCC3
RHBG HPSE2 TBPL2 MIS18BP1 RNASE12 CLPB C4orf46 CCL1 PPA2 LAMP3 KRT6B NCR1 ZBTB2 AMPD1 POLR1C CABCOCO1 TKTL2 NETO2 CLDN7 GP1BB LOC100505767 OR4N5 ZBTB7B ANGPT4 CYTH4
PKIB NRG3 ITGAM SOCS3 MXD1 FCRL1 NADK2 KBTBD4 CACNA1S OR1N2 TRIM21 DUSP11 PDLIM5 USP40 UBL4B SOX15 ZNF467 LHFPL4 NR2E1 LRRK1 LRIT2 ALDOB HMBS NBAS FANCI
ZNF606 MYO1F SLC25A43 CD83 RARRES2 GHDC ARRDC3 FAM162B TMEM185A AP1S2 ZNF616 MED12L TTK H2AC15 TRIM10 HK3 HELT FLNC ZFYVE16 SACK1G ELP4 CD164L2 ACSF3 GPC5 PUM1
SLFN5 PPARGC1B CCDC89 SETX KYAT1 AHCTF1 VSIR ZFP30 ZNF804B SS18 C8orf76 CCL28 RSAD2 NR0B1 ANKRD39 CCR10 RDH10 SH2B2 HEPACAM2 NPHP3 KAT8 GPRC5A ARHGEF15 PIGH PTPN14
ATP13A1 CTNNB1 RASL12 YARS2 DDX21 PHLPP2 ASB10 FBXL13 COL15A1 HGF CMA1 PKP4 LOC730159 ZNF354B C8orf82 KLHL1 COL16A1 SPO11 PCDHA3 ZNF551 IL10 SLC10A2 ZFP64 FBXL8 SLC24A4
TBC1D31 FXYD3 RXFP2 EXOC1 RHBDD1 SMCO1 C17orf75 GPRASP1 TRIM38 SH3PXD2A MTHFS MAP1S TXNDC8 ARRB2 BACE1 PLSCR5 L3MBTL1 TTC12 ZSCAN26 ZNF692 ZNF639 SBK3 SEMA3C OR51E1 METTL27
GNPTAB CD69 ZNF23 HCAR2 CLNK CYB561A3 ASL ADCY10 RIIAD1 DEF8 SH3RF1 CSTF2 ZBTB39 PILRB NPFF SERPINA7 ABCC4 MAB21L1 BPIFB3 MON1B SUCO SPINK1 ZNF773 GYS2 CYP27B1
RALGAPB C20orf173 ATG5 TULP3 CDH24 CCNL1 PCDH18 BRCC3 ROPN1L TMEM170A KPNA6 RWDD2A NPB DOP1B VWA5B2 WFDC8 ARHGAP19 CBFA2T3 SLC8A3 RFX7 UNC80 TAS1R1 HIGD1C TTLL10 PATL2
NECAP2 TARBP2 PREX2 SUSD2 ZNF385A SMG6 GFRA3 DOC2A SPNS3 UPF3B CPSF6 USP31 MAP3K2 SCRT2 AMPD3 CCSER1 SPINDOC ONECUT2 CFAP44 TMEM39A DNAI3 SLC18A1 ADAMTS16 RFLNB ARID1B
LCTL AIPL1 CASKIN1 NUDT14 NFKBIL1 LRFN5 B3GNT7 SPAG5 GABRR1 ANGPTL3 GMPS CDH18 CACHD1 PRPF4 ZNF689 SGPL1 VN1R4 TFCP2L1 SLC11A1 MCM7 BMF NAP1L3 ACTR10 ADCY7 SNRPN
SLX4IP CLIP1 CMKLR2 BCL10 RPS24 JMJD4 FAM227B CCDC120 HERPUD1 OPALIN ABCB4 MAB21L4 SLC22A16 SP4 EPHA8 GSTCD UBE2E1 SCARF2 ADAMTS3 STARD5 TMTC4 AXIN2 CPSF1 KMT2E ATG2B
OGFOD2 DNAJC27 SHOC1 CHFR GSPT2 SPAG6 PDE3B BNC2 SH3YL1 DEPDC1B APOH CEACAM1 MZT1 RNASE11 UBAP2 UBQLN2 XKR6 FCGBP AXDND1 TACR3 FOXF2 BLTP1 NOS3 NEURL2 CUBN
PTCHD1 POU4F1 GRK2 ADAM33 ZNF438 ACP7 JADE2 PRKX PRKN CCDC39 OR6S1 SLCO6A1 VWC2 SCGN SLC17A4 URM1 SSUH2 TRIM66 DNAJB7 FOXJ2 RFX1 MAPK8IP3 TMEM33 FAM149A DYNLRB2
CYP17A1 OGFOD1 NECTIN2 FAM124B MID2 CYP4F22 RPL27 RAD23B LSM14A TM7SF3 TBC1D16 CCND1 AGR3 STX16 CPA3 TRUB1 DGCR2 USF2 PDLIM4 COLGALT1 C20orf96 GAL3ST3 SF3A3 SLC25A41 EBF1
MAP2K3 ARHGAP29 TCEANC LIN37 TPH1 B3GNT1 SLC35A4 DDX51 L3MBTL4 FKBP10 AGMO MINAR2 HNRNPH3 OPHN1 VPS18 IGSF5 PCDHB15 SLC8B1 DNAAF3 QPCTL COLEC10 NFATC3 RAG2 SLC22A17 NOS2
HS6ST2 VSIG10L SPMAP1 P2RX2 TRPM7 IGSF8 IBA57 KCNK4 TINF2 C6orf15 RRM1 KDM4C TMPO AK7 C17orf67 KIF13B UNC13D DUSP23 HTRA2 CHD8 WEE1 ADAMTS10 FOXA3 SACK1D NHLRC3
FRMD4A ONECUT1 SFT2D1 ACKR3 TACC3 MAD1L1 TTC7A ANKFN1 RIC1 PDIA2 LIG4 EPHA10 STKLD1 SPACA9 KLK3 BMP4 ICMT CTNNA3 PDXK MORC3 SEMA6A GPA33 TUBD1 CDH23 NKAIN2
GPR19 PKIA WASF3 CALCRL PARD3 CORIN LRCOL1 RASA2 DOK2 ZSCAN10 FBXO28 ASCC1 NR2C2 MASTL SSPOP RPL27A ZW10 TSPAN6 C7 ELP6 PLA2G4E ICA1L TSKU SHROOM2 PDE6B
DNAJC4 DZIP3 KCNMB1 PKHD1 GPR132 TRIM40 HECW1 NOVA1 HJV KIF24 WDR33 CR1L TMEM132C SOX9 B4GALT4 ZFP62 PCDHGB4 KLHL36 IER3IP1 HOXA9 RIPOR3 PPP2R3A NUP214 ZNF585A TGFB1
ADIPOQ BANF2 BBS9 TUBGCP3 GDF5 LGALS3 CCDC138 RTN4RL2 TOPORS HSPBAP1 TTLL9 RNF111 FAM227A SLC34A2 MRPL4 TMEM236 SLC26A5 GSTO2 ACRV1 FERMT2 SCP2D1 ARID5B SLC1A6 ADAMTS9 SNX6
ZMYND10 SETDB1 SFXN4 BCL11A FAM170B DNAAF6 PRR23A TMEM212 NFRKB PKMYT1 GPR141 CPNE3 LY6G6D SETD4 C3orf18 PTPRH SEMA3F RASSF1 GIMAP4 FZD6 TRAPPC12 SLC35F2 GTPBP1 MAGEE1 DGKQ
LRRC36 CDC23 CAMTA1 EMP2 FLNB GABRA3 CAPZA3 UBQLN3 SLC35G1 TMEM109 RPS8 APH1B LMNB2 SPECC1L SIRPB1 BLOC1S2 NDUFAF8 EME1 SELENOS DRC11 OR13C8 SLC35D2 GALR2 ZNF511 TAS2R31
MEIS3 CFAP91 HP BCL3 CSF1 C2orf81 NR2F2 LKAAEAR1 ASIC4 RTEL1 KIFC2 CKLF CNDP1 SLC35B1 CDC7 IGSF10 PLK5 ARHGAP5 FARSB CHCHD1 ALG6 SERPINF1 PAQR6 C19orf44 KRT71
SRD5A3 DOHH EPAS1 SHCBP1L WWTR1 EFHC2 TMEM67 ANKRD13D SLCO1B3 FARSA BTBD1 SRP72 MIF4GD MTARC1 QTRT1 RAB9B IDUA SLC22A23 OTX2 SLC35E3 CENPP PTPN9 SLC17A6 SUMO1 GLOD5
TWIST2 ABCA13 MED1 RAB34 PIM3 LCN9 CHRNA9 HPDL CACNA2D4 PTGS1 SPMIP8 LRP1B CSF3R ZNF608 SNX33 KRT12 PPP1R16A OXGR1 SLC16A13 FRAS1 TMCO1 DNTT TFAP2B HOATZ SNX3
DNAJC5G C1QTNF3 RASIP1 KPTN NCF4 CFAP100 NUDT11 PABPN1 NEU4 MRC1 POLM FXR2 PHETA2 DUSP22 OVGP1 CBLN2 PPIL6 IPO9 RTF1 AP3M1 DNAH12 ATXN7L1 NADK TGIF2LX DENND4B
WBP2NL GLRA3 GABRR2 HMMR CSRNP3 CLIP2 ZNF280C LEFTY2 CNTRL CHRNB1 PCDHA10 CNGA2 TLN2 DLL1 DNAJB9 NME5 AP3B1 RINT1 YES1 SYN2 DNASE1L3 CDC25C OR11A1 DHX36 ACSL1
TEAD1 SEPTIN5 VWDE ARHGAP17 SNRNP35 PDX1 RUNDC3B ANKS3 PALM CLEC1B PRIM1 HUS1B PTGER1 RASGRP2 DYNC2LI1 WWP2 SPRR3 EVX1 OAT RDM1 BRCA1 CHM CNTN5 ZBTB7A IK
ZNF648 SFXN1 MRM2 LRFN3 AASDHPPT GIGYF1 HDAC10 OR10Q1

Low expression (603):
JAML, BCL2L13, ANTXRL, MET, RETREG1, BTG3, MORC1, CIMAP1D, PIBF1, CCDC8, RPAIN, PLA2G2C, RNF139, USP1, GCC2, TRIM60, NCSTN, GATA6, SMCO2, MLEC, LARP7, PLEKHO2, CDC37, LIN54, MCEE,
TRIM17, MRPL52, HSPB1, ARHGAP30, HENMT1, PHTF2, MEP1A, CTHRC1, HMOX1, SCMH1, LUC7L, TAL2, CEP95, GTF2H1, DPEP1, LCK, ANKLE2, PRR16, RAB32, CMTM2, DGLUCY, GGT6, PGM5, CAMSAP1, HAT1,
RFC2, TAB3, GINS3, MYLK4, BORA, CD5, TAB2, PROZ, SPACA1, RPS6KB1, CRISPLD2, TRH, SELE, COL4A4, TCEAL5, GP9, EXOSC6, YAP1, EIF6, LDLRAP1, MRPL12, MAIP1, PDZK1IP1, ACAP1, MAPK4,
ANKAR, UBE2D2, TGM1, XKR7, C1QTNF7, VILL, PUDP, CSRNP2, RHEBL1, EIF3B, RCC1L, PLSCR1, KRT25, TSLIG3A, BCHE, SMARCE1, SOWAHA, IL17RA, ACY3, OPA3, MIEN1, EVC2, ECE1, FETUB, ZNF469,
SERPINE1, TUSC2, GNAT3, ITGB3, TBC1D12, IFT57, DMRT2, KCNRG, DENND1C, C11orf24, CNDP2, TNFRSF18, CD226, LRRC58, ZCCHC8, CCL21, ZBED3, TM6SF1, LANCL2, REEP4, RPL18A, FBRS, HSD3B2, HOXC8, YIPF4,
PDYN, THRSP, ADAMTS8, ST6GALNAC6, NUF2, ARHGAP24, ARHGEF9, SORBS2, TCIM, POC5, SUGT1, MANEA, FANCM, FYB2, SLC46A3, NDUFB3, DNAH10, LEFTY1, ITGB3BP, KERA, B9D2, C1R, PDIA5, TDO2, FANCB,
AMDHD1, NUDT17, C1orf35, C8orf33, RRP36, UCK2, CEP290, GPN2, DVL2, LUM, PROSER1, AZIN1, TRMT5, SPMIP3, RAD51D, TMEM253, SIPA1L3, ISG15, MAT1A, STRA6, ESCO2, EGLN2, AGFG2, TBR1, TYMS,
NIPAL1, CARNS1, FKBP7, PARP2, MCRS1, PWP1, FEZF1, SI, PABPC4, ACTN4, ATG14, ADORA2B, ADRB2, ZYG11A, SON, PALMD, MSH4, RNF133, PKP1, BHLHA15, ZNF672, ROR1, C2orf80, ANKLE1, STARD8,
KIN, TMEM88, TSPAN31, AAMDC, LYRM9, SYTL5, CRTAP, THOP1, ECI1, BTN1A1, PLXNA2, CAV2, ECM1, TEX12, WBP4, MRPL33, PRXL2C, PKD2, RIBC1, BORCS5, WARS2, TMEM213, PRDX4, OLFML2B, AK3,
TMEM161B, KRT24, TAF5L, ZBTB44, FBP1, C1orf52, SIGLECL1, SPTLC1, RASGRP4, GNPDA1, ZNF638, KRT80, MARVELD3, CSNK2B, CDK5RAP1, KCNV1, STON1, CA7, BCL2L11, LACTB, ARSA, SYCN, KRT23, TOMM6, POLR3C,
GIP, SLC4A5, KCNH3, POU2AF2, S100A14, ING4, MTR, PGD, SERPINA6, SLC25A20, GBA2, KLHL31, PIK3C2G, ASGR2, ADAT1, ACP2, SLC25A22, ERCC3, METTL6, SNIP1, LRRC71, FAM149B1, ADAM2, SMOC2, IKZF3,
SH2D4B, XDH, TGFBR3, GLMP, JPH1, NOL11, CREB3L4, MKNK2, ARHGAP9, STAT2, KLHL12, UPP1, SAA1, COQ10B, PDSS2, NFXL1, SPATA21, SP8, REEP6, BAIAP2L1, DSCC1, CCR1, MROH9, GNB1, MRPL36,
TMEM38B, CHST6, UGT1A1, FAM91A1, EARS2, DKKL1, GPR88, NCOA2, XCR1, CALN1, AADACL4, C3orf62, FTSJ1, NIFK, C12orf56, MRPL43, CDC73, RIMS4, CIMIP4, GIN1, APOA2, UCP2, THAP7, MRPS12, SASH1,
RPL37, CD8B, COQ8B, S100A5, DSE, MCU, NUCB2, SP7, TERT, PADI6, CFAP119, FGF6, DNAJB11, POMT1, RAB3B, PRSS23, KLK7, SYTL3, CYP2R1, DDAH2, PTGIS, RAB39A, TPP1, KLK8, TBX20,
TOPBP1, RPA3, TRPC6, BORCS7, KATNIP, SLK, TMEM252, PELI2, PARP14, ISX, RNPEPL1, NCF1, SHROOM1, RNF181, PTPN22, EIF2B2, HEYL, PDE6H, RPH3AL, EPC2, NMB, NANP, OSTF1, BRDT, CNTD1,
TOR1B, WNT4, RAD51AP1, MMP19, IQCE, KLHL40, ATF6, SERINC2, MRPL44, RFX2, RALA, IKBKG, LXN, WRN, ABHD5, NXNL1, TMEM171, FAM167B, MOCS3, FABP2, NME1, GIT1, PEAK1, ESPNL, MMADHC,
NINJ1, C3orf38, RAB7B, FBXL20, KRAS, SNRPB2, HMG20B, GLO1, BBLN, ACTL7A, TRIM45, UFSP1, CACNA2D3, OTOP3, IGF2BP2, CD7, ZFP36, SMIM3, COL5A2, GORAB, MTIF3, EDA2R, C19orf25, COL20A1, TSTD1,
GALK1, KLHL27, MESD, MYOZ1, PCSK5, ALOX5AP, EGLN1, TMEM114, ZDHHC19, SPATS2, METTL13, CAP1, ZNF416, NTMT1, RNF167, RNF121, FBXO16, TANC1, ALG8, CCPG1, REXO2, BCL7C, GATB, OR4B1, MAP3K1,
FAT4, METTL24, COPE, FOXR2, SDF2L1, TBX19, NAALADL1, SH3BGRL, GATA4, CETN2, OCRL, YJU2B, ZBTB38, DDX10, TTC13, IQGAP2, ACVR1, PPP1R14D, TPK1, TXNDC9, RMND1, GALK2, TNNI2, CACNG3, CIMAP1C,
NPC2, CIB3, TMEM9B, UNC119, NSMCE4A, GAPDHS, COMMD5, RO60, UPK3BL1, ETFDH, HIP1, ARID3A, NHEJ1, MEF2A, CPT1B, PABPC4L, LAMA5, FST, COPS7B, SLC25A53, POC1A, MTHFD2, F2, PWWP3B, DDI2,
HNRNPA2B1, SDR9C7, C3orf70, NAF1, LIMA1, NTN4, MICU1, MEPCE, SLC22A3, GP6, UBE2R2, GPD1, COMMD1, KRTDAP, THEM5, KLF3, FHL2, KNG1, DPM1, ATP6V0A4, NARS2, INSM1, CLIP4, FITM1, GYPC,
ADAMTS7, MRPS18B, CSRNP1, ZBTB7C, B4GALT3, CENPE, GSTK1, RNF40, ARHGAP15, ABCE1, IGF2BP3, SLC4A10, PLPPR4, PLCH1, MFAP4, SLC17A2, HYAL2, TRIM33, EIF3A, NUDT9, GXYLT2, CYB5R2, MYO5B, ACSM3, MSI1,
ARC, PLA2G5, UPK1A, APBA2, GALNT18, TOGARAM2, RBM46, EIF1AD, PPP1R9B, ABCA12, ALOX12, SLC15A2, OTUD6A, MBLAC2, PARP3, PPFIA2, ZNF317, VPS53, BOLA3, TMEM45B, GFM2, DPP7, SSBP1, GGH, LSM4,
NABP2, MRPS21, CASS4, NLRX1, PRKAG1, GINS4, OTOL1, RNF220, PRSS36, MED13L, TIMM50, ARHGAP25, EML3, TEX46, CWC27, SLC39A6, HAS1, MAML3, LCMT1, DELE1, C1QTNF2, GCLC, WDR62, SLC4A1, ITK,
ELOC, METTL5, TMEM121B

Gene list: superficial stratum of m1AD
